MW Enzyme Metabolite Associations
Organism: Homo sapiens
Source: Harmonizome
Biomolecular interactions between metabolites and proteins curated from experimental studies

TYR (Indole-5,6-quinone; An indoledione that has formula C8H5NO2. (Chemical Entities of Biological Interest Ontology, CHEBI_27406))
AKR1C4, AKR1D1 (5beta-Pregnane-3,20-dione; A C21-steroid that is 5beta-pregnane with oxo groups at positions 3 and 20. (Chemical Entities of Biological Interest Ontology, CHEBI_30154))
GBA3 (2-Hydroxy-2-methylpropanenitrile)
RAPSN (Linoleoyl-CoA; The S-linoleoyl derivative of coenzyme A. (Chemical Entities of Biological Interest Ontology, CHEBI_15530))
ASMT, CYP1A1, CYP1A2, CYP1B1, IDO1, IDO2 (Melatonin; A member of the class of acetamides that is acetamide in which one of the hydrogens attached to the nitrogen atom is replaced by a 2-(5-methoxy-1H-indol-3-yl)ethyl group. It is a hormone secreted by the pineal gland in humans. (Chemical Entities of Biological Interest Ontology, CHEBI_16796))
AOC1 (5-Amino-2-oxopentanoic acid; The 2-oxo-5-amino derivative of valeric acid. (Chemical Entities of Biological Interest Ontology, CHEBI_49268))
DHCR24 (Sitosterol)
DPH1, SMS, SRM (5'-Methylthioadenosine)
NQO1, VKORC1 (Menaquinone)
RAPSN (Oleoyl-CoA; An unsaturated fatty acyl-CoA that results from the formal condensation of the thiol group of coenzyme A with the carboxy group of oleic acid. (Chemical Entities of Biological Interest Ontology, CHEBI_15534))
AK1, AK2, AK5, DCK, NT5C1B-RDH14 (dAMP)
NT5C1B-RDH14, PNP (Guanosine; A purine nucleoside in which guanine is attached to ribofuranose via a beta-N(9)-glycosidic bond. (Chemical Entities of Biological Interest Ontology, CHEBI_16750))
STS, SULT2B1 (Cholesterol sulfate; A steroid sulfate that has formula C27H46O4S. (Chemical Entities of Biological Interest Ontology, CHEBI_41321))
GPCPD1, LYPLA1, PLA2G15, PLB1 (sn-Glycero-3-phosphocholine)
AKR1C4 (11beta,21-Dihydroxy-5beta-pregnane-3,20-dione)
PFKFB3 (beta-D-Fructose 2,6-bisphosphate)
ALDH4A1, OAT (L-Glutamic-gamma-semialdehyde)
NMRK1, NT5C1B-RDH14, PNP (D-Ribosylnicotinate)
SMS (Spermine; A polyazaalkane that is tetradecane in which the carbons at positions 1, 5, 10 and 14 are replaced by nitrogens. Spermine has broad actions on cellular metabolism. (Chemical Entities of Biological Interest Ontology, CHEBI_15746))
RBKS (2-Deoxy-ribose)
AMT, FTCD, MTHFS, ST20-MTHFS (Folinic acid)
APRT, PNP (Adenine)
ALDH1B1, ALDH2, ALDH3A2, ALDH7A1, ALDH9A1, AOX1 (Methylmalonic acid; A dicarboxylic acid that is malonic acid in which one of the methylene hydrogens is substituted by a methyl group. (Chemical Entities of Biological Interest Ontology, CHEBI_30860))
CES1 (Isonicotinic acid)
PIPOX ((S)-1-Piperideine-6-carboxylic acid)
DOLK, SRD5A3 (Dolichol)
LDHA, LDHAL6A, LDHB (2-Hydroxybutyric acid; A hydroxybutyric acid having a single hydroxyl group located at position 2; urinary secretion of 2-hydroxybutyric acid is increased with alcohol ingestion or vigorous physical exercise and is associated with lactic acidosis and ketoacidosis in humans and diabetes in animals. (Chemical Entities of Biological Interest Ontology, CHEBI_1148))
CDIPT, GLA, IMPA1, IMPA2, MIOX (Myo-inositol; An inositol having myo- configuration. (Chemical Entities of Biological Interest Ontology, CHEBI_17268))
PLPP1, PLPP2, PLPP3 (2-Acyl-1-alkyl-sn-glycero-3-phosphate)
AKR1C2, AKR1C3, SRD5A1, SRD5A2, SRD5A3 (5alpha-Dihydrodeoxycorticosterone; A 21-hydroxy steroid that has formula C21H32O3. (Chemical Entities of Biological Interest Ontology, CHEBI_81468))
